Intellectual disability-cataracts-calcified pinnae-myopathy syndrome
Homo sapiens, Orphanet rare diseases and associated genes

Intellectual disability-cataracts-calcified pinnae-myopathy syndrome is a rare, genetic intellectual disability syndrome characterized by macrocephaly, hypotonia, dysmorphic facial features (wide forehead, ptosis, downslanting palpebral fissures, enlarged and calcified external ears, large jaw), sparse body hair, tall stature, and intellectual disability. Hearing loss, insulin-resistant diabetes, and progressive distal muscle wasting (leading to joint contractures) have also been reported in adulthood. Rare manifestations include behavioral abnormalities (aggression and restlessness), hypothyroidism, cerebral calcification, ataxia, and peripheral neuropathy.

Identifier: ORPHA:3042
Parent terms: is a Multiple congenital anomalies/dysmorphic syndrome-intellectual disability; is a Genetic multiple congenital anomalies/dysmorphic syndrome-intellectual disability; is a Syndromic genetic cataract; is a Syndromic cataract

Associated genes (1):
- ZBTB20 (zinc finger and BTB domain containing 20): disease-causing germline mutation(s), PMID:25017102
